# negative regulation of dendritic cell cytokine production (GO:0002731)

Organism: Homo sapiens
Source: miEAA, GO Annotations indirect mature

microRNAs (12):
- hsa-miR-7703
- hsa-miR-3620-3p
- hsa-miR-335-5p
- hsa-miR-198
- hsa-miR-504-5p
- hsa-miR-6861-5p
- hsa-miR-555
- hsa-miR-4292
- hsa-miR-6742-3p
- hsa-miR-4793-3p
- hsa-miR-6791-5p
- hsa-miR-29b-1-5p
